Disease: Leber congenital amaurosis 8
Species: Xenopus tropicalis
Database: Alliance of Genome Resources disease annotations
Description: A Leber congenital amaurosis that is characterized by night blindness and thick unlaminated retinas and has material basis in mutation in the CRB1 gene on chromosome 1q31-q32.
Identifier: DOID:0110079
Synonyms: LCA8
Parent terms: is a autosomal recessive disease; is a Leber congenital amaurosis
Evidence codes: IEA electronic annotation

Associated genes (2):
- crb1 (crumbs 1, cell polarity complex component): implicated via orthology, IEA based on CRB1 (Hsa), Crb1 (Mmu), crb (Dme)
- crb2 (crumbs 2, cell polarity complex component): implicated via orthology, IEA based on crb (Dme)
